Structure: main olfactory bulb (part 6 of 8)
Species: Mus musculus
Database: Alliance of Genome Resources curated wild-type expression
Identifier: EMAPA:32809
Parent terms: part of olfactory lobe
Child terms with annotated genes: nucleus of lateral olfactory tract (15); main olfactory bulb subependymal zone (12); taenia tecta (13); main olfactory bulb layer (474)
Aspect: anatomical structure

Genes expressed here, continued:
- Os9: (TS22, RNA in situ) PMID:14681479
- Osbpl1a: (TS28, RNA in situ) PMID:16602821; (TS23, RNA in situ) PMID:16602821
- Osr1: (TS27, RNA in situ) PMID:15618518
- Osr2 (odd-skipped related 2): (TS27, RNA in situ) PMID:15618518; (TS22, RNA in situ) PMID:32857879
- Ostf1: (TS28, western) PMID:28936620
- Otud6b: (TS28, knock-in reporter) PMID:28343629
- Otx1: (TS22, RNA in situ) PMID:19936203; (TS22, RNA in situ) PMID:17953485; 2 more
- Otx2: (TS23, RNA in situ) PMID:16602821; (TS28, RT-PCR) PMID:15759271; 5 more
- Oxtr: (TS28, RT-PCR) PMID:26442453
- P2rx4 (purinergic receptor P2X, ligand-gated ion channel 4): (TS28, RNA in situ) PMID:16602821; (TS23, RNA in situ) PMID:16602821
- P2ry1 (purinergic receptor P2Y, G-protein coupled 1): (TS28, RT-PCR)
- P3h4 (prolyl 3-hydroxylase family member 4 (non-enzymatic)): (TS22, RNA in situ) PMID:14681479
- P4ha3: (TS22, RNA in situ) PMID:14681479
- Pabir2: (TS28, RNA in situ) PMID:16602821; (TS23, RNA in situ) PMID:16602821
- Pabpc1: (TS27, RNA in situ) PMID:16033648; (TS28, RT-PCR) PMID:37704377; 1 more
- Pabpc1l2b: (TS28, RT-PCR) PMID:37704377; (TS28, western) PMID:37704377
- Pabpc2: (TS27, RNA in situ) PMID:16033648
- Pabpc4: (TS27, RNA in situ) PMID:16033648
- Pabpc5: (TS27, RNA in situ) PMID:16033648
- Pabpc6: (TS27, RNA in situ) PMID:16033648
- Pabpn1: (TS28, RNA in situ) PMID:16602821; (TS23, RNA in situ) PMID:16602821; 1 more
- Pacsin1: (TS28, RNA in situ) PMID:16602821; (TS23, RNA in situ) PMID:16602821
- Pacsin3: (TS23, RNA in situ) PMID:16602821; (TS28, RNA in situ) PMID:16602821
- Padi2: (TS28, western) PMID:19830834
- Pafah1b1: (TS22, RNA in situ) PMID:14681479; (TS23, RNA in situ) PMID:16602821; 2 more
- Pafah1b2: (TS28, RT-PCR); (TS28, RNA in situ) PMID:22522921; 1 more
- Pafah1b3: (TS23, RNA in situ) PMID:16602821; (TS28, RNA in situ) PMID:22522921; 3 more
- Pag1: (TS27, RNA in situ) PMID:21915273
- Paics: (TS22, RNA in situ) PMID:14681479
- Pak1: (TS28, northern) PMID:10352232; (TS28, RNA in situ) PMID:16602821; 2 more
- Pak3: (TS28, northern) PMID:10352232
- Pak5: (TS28, RNA in situ) PMID:14517284
- Pak6: (TS28, RNA in situ) PMID:16602821; (TS23, RNA in situ) PMID:16602821
- Pank1: (TS22, RNA in situ) PMID:14681479
- Pank4: (TS22, RNA in situ) PMID:14681479
- Paox: (TS23, RNA in situ) PMID:16602821; (TS28, RNA in situ) PMID:16602821
- Papola: (TS22, RNA in situ) PMID:14681479
- Park7: (TS28, RNA in situ) PMID:16602821; (TS23, RNA in situ) PMID:16602821
- Parp1: (TS25, RNA in situ) PMID:18069692; (TS22, RNA in situ) PMID:18069692
- Parp2: (TS28, RNA in situ) PMID:16602821; (TS23, RNA in situ) PMID:16602821
- Parp9: (TS22, RNA in situ) PMID:18069692; (TS25, RNA in situ) PMID:18069692; 1 more
- Parva: (TS22, RNA in situ) PMID:14681479
- Parvb: (TS22, RNA in situ) PMID:14681479
- Patz1: (TS28, RT-PCR) PMID:33898458
- Pax6: (TS28, northern) PMID:1612585; (TS23, immunohistochemistry) PMID:23353076; 12 more
- Pax7: (TS22, RNA in situ) PMID:14681479; (TS22, RNA in situ) PMID:17953485
- Paxbp1 (PAX3 and PAX7 binding protein 1): (TS22, RNA in situ) PMID:14681479
- Pbk: (TS22, RNA in situ) PMID:14681479
- Pbx1: (TS27, RNA in situ) PMID:15618518
- Pbx3: (TS22, RNA in situ) PMID:34321999
- Pcbp3 (poly(rC) binding protein 3): (TS27, RNA in situ) PMID:16033648; (TS22, RNA in situ) PMID:14681479
- Pcca: (TS22, RNA in situ) PMID:14681479
- Pcdh12: (TS28, RNA in situ) PMID:16602821; (TS23, RNA in situ) PMID:16602821
- Pcdh17: (TS22, RNA in situ) PMID:14681479
- Pcdh18 (protocadherin 18): (TS27, RNA in situ) PMID:11716507
- Pcdh20: (TS26, RT-PCR) PMID:19302145; (TS27, RT-PCR) PMID:19302145; 3 more
- Pcdh7: (TS23, RNA in situ) PMID:15905963; (TS24, RNA in situ) PMID:29548751; 1 more
- Pcdh9: (TS22, RNA in situ) PMID:14681479; (TS23, RNA in situ) PMID:15905963
- Pcdha: (TS22, RNA in situ) PMID:14681479
- Pcdha12: (TS28, RNA in situ) PMID:9655502
- Pcdha6: (TS28, RNA in situ) PMID:9655502
- Pcdhb: (TS28, RNA in situ) PMID:22969705
- Pcdhb1: (TS28, RT-PCR) PMID:18279309; (TS24, RT-PCR) PMID:18279309
- Pcdhb11: (TS28, RT-PCR) PMID:18279309; (TS24, RT-PCR) PMID:18279309
- Pcdhb13 (protocadherin beta 13): (TS24, RT-PCR) PMID:18279309; (TS28, RT-PCR) PMID:18279309
- Pcdhb15: (TS28, RNA in situ) PMID:22969705
- Pcdhb16: (TS28, RT-PCR) PMID:18279309; (TS28, RNA in situ) PMID:22969705; 1 more
- Pcdhb19: (TS24, RT-PCR) PMID:18279309; (TS28, RT-PCR) PMID:18279309; 1 more
- Pcdhb22: (TS24, RT-PCR) PMID:18279309; (TS28, RT-PCR) PMID:18279309; 1 more
- Pcdhb3: (TS28, RNA in situ) PMID:22969705; (TS24, RT-PCR) PMID:18279309; 1 more
- Pcdhb5: (TS28, RT-PCR) PMID:18279309; (TS24, RT-PCR) PMID:18279309
- Pcdhb7 (protocadherin beta 7): (TS24, RT-PCR) PMID:18279309; (TS28, RT-PCR) PMID:18279309
- Pcdhb8: (TS24, RT-PCR) PMID:18279309; (TS28, RT-PCR) PMID:18279309
- Pcdhb9: (TS24, RT-PCR) PMID:18279309; (TS28, RT-PCR) PMID:18279309
- Pcdhg: (TS22, RNA in situ) PMID:14681479
- Pcdhga1: (TS28, immunohistochemistry) PMID:15964765
- Pcdhgb1: (TS28, western) PMID:15581637
- Pcdhgb4: (TS28, immunohistochemistry) PMID:15964765
- Pcdhgc3: (TS28, immunohistochemistry) PMID:15964765
- Pcgf2: (TS26, RNA in situ) PMID:16786585
- Pck2: (TS22, RNA in situ) PMID:14681479
- Pclo: (TS28, RNA in situ) PMID:16602821; (TS23, RNA in situ) PMID:16602821
- Pcna: (TS28, western) PMID:21518694; (TS25, immunohistochemistry) PMID:16288735
- Pcp2 (Purkinje cell protein 2 (L7)): (TS28, RNA in situ) PMID:16602821
- Pcp4: (TS28, RNA in situ) PMID:15053978; (TS28, RNA in situ) PMID:16602821; 2 more
- Pcp4l1: (TS28, RNA in situ) PMID:15053978
- Pcsk1: (TS22, RNA in situ) PMID:14681479
- Pcsk1n: (TS22, RNA in situ) PMID:14681479
- Pcx: (TS22, RNA in situ) PMID:14681479
- Pcyt1a: (TS28, RNA in situ) PMID:16602821; (TS23, RNA in situ) PMID:16602821
- Pcyt1b: (TS23, RNA in situ) PMID:16602821; (TS22, RNA in situ) PMID:14681479; 2 more
- Pcyt2: (TS22, RNA in situ) PMID:14681479
- Pdcd1lg2: (TS28, immunohistochemistry) PMID:23090063; (TS22, immunohistochemistry) PMID:23090063; 1 more
- Pde10a: (TS22, RNA in situ) PMID:14681479
- Pde1a: (TS22, RNA in situ) PMID:14681479
- Pde1b: (TS22, RNA in situ) PMID:17953485; (TS22, RNA in situ) PMID:14681479; 1 more
- Pde1c: (TS28, RT-PCR); (TS28, RNA in situ) PMID:16602821; 3 more
- Pde2a: (TS22, RNA in situ) PMID:14681479
- Pde3b: (TS22, RNA in situ) PMID:14681479
- Pde4a: (TS22, RNA in situ) PMID:14681479
- Pde4b (phosphodiesterase 4B, cAMP specific): (TS22, RNA in situ) PMID:14681479
- Pde4d: (TS22, RNA in situ) PMID:14681479
- Pde4dip: (TS22, RNA in situ) PMID:14681479
- Pde5a: (TS22, RNA in situ) PMID:14681479
- Pde6d: (TS22, RNA in situ) PMID:14681479
- Pde7a: (TS22, RNA in situ) PMID:14681479
- Pde7b: (TS23, RNA in situ) PMID:16602821; (TS28, RNA in situ) PMID:16602821
- Pde8b: (TS22, RNA in situ) PMID:14681479
- Pde9a: (TS22, RNA in situ) PMID:14681479
- Pdgfa: (TS28, RT-PCR)
- Pdgfra: (TS27, RNA in situ) PMID:11748136; (TS28, RNA in situ) PMID:15226823; 1 more
- Pdhb: (TS22, RNA in situ) PMID:14681479
- Pdhx: (TS22, RNA in situ) PMID:14681479
- Pdia3: (TS28, RT-PCR)
- Pdk3: (TS22, RNA in situ) PMID:14681479
- Pdpk1: (TS23, RNA in situ) PMID:16602821; (TS28, RNA in situ) PMID:16602821
- Pdpn: (TS23, RNA in situ) PMID:16602821; (TS28, RNA in situ) PMID:16602821
- Pds5a: (TS22, RNA in situ) PMID:14681479
- Pds5b: (TS22, RNA in situ) PMID:14681479
- Pdxdc1: (TS23, RNA in situ) PMID:16602821; (TS28, RNA in situ) PMID:16602821
- Pdxp: (TS22, RNA in situ) PMID:14681479
- Pdzk1ip1: (TS23, RNA in situ) PMID:16602821; (TS28, RNA in situ) PMID:16602821
- Pea15a: (TS28, western) PMID:7861130
- Pecam1: (TS23, RNA in situ) PMID:16602821; (TS28, RNA in situ) PMID:16602821
- Peg10: (TS27, RNA in situ) PMID:16033648
- Peg3: (TS27, RNA in situ) PMID:8563758
- Pemt: (TS28, RNA in situ) PMID:16602821; (TS23, RNA in situ) PMID:16602821
- Penk: (TS28, RNA in situ) PMID:16602821; (TS23, RNA in situ) PMID:16602821; 1 more
- Pepd: (TS28, RT-PCR)
- Per1: (TS28, western) PMID:41501308; (TS23, RNA in situ) PMID:16602821; 1 more
- Per2: (TS28, RNA in situ) PMID:16602821; (TS22, RNA in situ) PMID:14681479
- Perl: (TS28, knock-in reporter) PMID:26034286
- Pex14: (TS22, RNA in situ) PMID:14681479
- Pfkfb2: (TS22, RNA in situ) PMID:14681479
- Pfkfb3: (TS22, RNA in situ) PMID:14681479
- Pfkfb4: (TS22, RNA in situ) PMID:14681479; (TS23, RNA in situ) PMID:16602821; 1 more
- Pfkl: (TS22, RNA in situ) PMID:14681479
- Pfkm (phosphofructokinase, muscle): (TS22, RNA in situ) PMID:14681479
- Pfkp (phosphofructokinase, platelet): (TS22, RNA in situ) PMID:14681479; (TS22, RNA in situ) PMID:17626619
- Pgam1: (TS22, RNA in situ) PMID:14681479
- Pgam2: (TS22, RNA in situ) PMID:14681479
- Pgk1: (TS22, RNA in situ) PMID:14681479
- Pgm2: (TS22, RNA in situ) PMID:14681479
- Pgrmc1: (TS22, RNA in situ) PMID:14681479
- Phactr1: (TS28, western) PMID:28803787; (TS28, RNA in situ) PMID:22766235
- Phactr3: (TS28, northern) PMID:16974080
- Phactr4: (TS23, RNA in situ) PMID:16602821; (TS28, RNA in situ) PMID:16602821
- Phb2: (TS22, RNA in situ) PMID:14681479
- Phc1: (TS22, RNA in situ) PMID:14681479
- Phc2: (TS28, RNA in situ) PMID:15580621; (TS27, RNA in situ) PMID:15580621
- Phc3: (TS26, RNA in situ) PMID:16786585
- Phf21a: (TS28, RNA in situ) PMID:22770980; (TS27, RNA in situ) PMID:15618518
- Phf21b: (TS27, RNA in situ) PMID:15618518
- Phf24: (TS28, RNA in situ) PMID:16602821; (TS23, RNA in situ) PMID:16602821
- Phf3: (TS28, RNA in situ) PMID:16602821; (TS23, RNA in situ) PMID:16602821
- Phf6: (TS28, immunohistochemistry) PMID:17698420
- Phgdh: (TS22, RNA in situ) PMID:14681479
- Phip: (TS23, RNA in situ) PMID:16602821; (TS28, RNA in situ) PMID:16602821
- Phox2a: (TS27, RNA in situ) PMID:15618518
- Phyh: (TS22, RNA in situ) PMID:14681479
- Pi4k2a: (TS22, RNA in situ) PMID:14681479
- Pi4ka: (TS22, RNA in situ) PMID:14681479
- Pias4 (protein inhibitor of activated STAT 4): (TS28, RT-PCR) PMID:10854042
- Pign: (TS28, RNA in situ) PMID:16602821
- Pigs: (TS22, RNA in situ) PMID:14681479
- Pik3c2b: (TS22, RNA in situ) PMID:14681479
- Pik3c2g: (TS28, RNA in situ) PMID:15226823
- Pik3cd: (TS22, RNA in situ) PMID:14681479
- Pik3r1 (phosphoinositide-3-kinase regulatory subunit 1): (TS28, RNA in situ) PMID:16602821; (TS23, RNA in situ) PMID:16602821
- Pik3r3: (TS22, RNA in situ) PMID:14681479
- Pikfyve: (TS28, RNA in situ) PMID:15018809
- Pinx1: (TS27, RNA in situ) PMID:16033648
- Pip4k2a: (TS22, RNA in situ) PMID:14681479
- Pip4k2b (phosphatidylinositol-5-phosphate 4-kinase, type II, beta): (TS28, RNA in situ) PMID:15018809
- Pip5k1a: (TS22, RNA in situ) PMID:14681479
- Pip5k1c: (TS22, RNA in situ) PMID:14681479
- Pisd: (TS23, RNA in situ) PMID:16602821; (TS28, RNA in situ) PMID:16602821; 1 more
- Pitpnc1: (TS23, RNA in situ) PMID:16602821; (TS28, RNA in situ) PMID:16602821
- Pitpnm1: (TS23, RNA in situ) PMID:16602821; (TS28, RNA in situ) PMID:16602821
- Pitpnm2: (TS23, RNA in situ) PMID:16602821; (TS28, RNA in situ) PMID:16602821
- Pitrm1: (TS28, RT-PCR) PMID:19877269
- Piwil2: (TS27, RNA in situ) PMID:16033648
- Pkd1: (TS23, RNA in situ) PMID:16602821; (TS28, RNA in situ) PMID:16602821
- Pkd2 (polycystin 2, transient receptor potential cation channel): (TS28, RNA in situ) PMID:16602821
- Pkia (protein kinase inhibitor, alpha): (TS22, RNA in situ) PMID:14681479; (TS28, RT-PCR)
- Pkib (protein kinase inhibitor beta, cAMP dependent, testis specific): (TS28, RT-PCR)
- Pklr: (TS22, RNA in situ) PMID:14681479
- Pkm: (TS22, RNA in situ) PMID:14681479
- Pla2g10: (TS22, RNA in situ) PMID:14681479
- Pla2g12a: (TS22, RNA in situ) PMID:14681479
- Pla2g15: (TS22, RNA in situ) PMID:14681479
- Pla2g2c: (TS28, RT-PCR)
- Pla2g2f: (TS22, RNA in situ) PMID:14681479
- Pla2g4c: (TS23, RNA in situ) PMID:16602821; (TS28, RNA in situ) PMID:16602821
- Pla2g4e (phospholipase A2, group IVE): (TS22, RNA in situ) PMID:14681479
- Pla2g5: (TS22, RNA in situ) PMID:14681479
- Pla2r1: (TS28, RNA in situ) PMID:16602821; (TS23, RNA in situ) PMID:16602821
- Plagl1: (TS26, RNA in situ) PMID:11578877; (TS24, RNA in situ) PMID:11578877; 4 more
- Plat: (TS27, RNA in situ) PMID:8801257
- Plcb1: (TS22, RNA in situ) PMID:14681479; (TS28, RT-PCR)
- Plcb3: (TS22, RNA in situ) PMID:14681479
- Plcb4: (TS22, RNA in situ) PMID:14681479
- Plcd3: (TS22, RNA in situ) PMID:14681479
- Plcg1: (TS28, RT-PCR); (TS22, RNA in situ) PMID:14681479
- Plch1: (TS28, RNA in situ) PMID:15226823
- Plcl1: (TS22, RNA in situ) PMID:14681479
- Plcl2 (phospholipase C-like 2): (TS22, RNA in situ) PMID:14681479
- Plcxd2 (phosphatidylinositol-specific phospholipase C, X domain containing 2): (TS22, RNA in situ) PMID:14681479; (TS23, RNA in situ) PMID:16602821; 1 more
- Plcz1: (TS22, RNA in situ) PMID:14681479
- Pld1: (TS22, RNA in situ) PMID:14681479
- Pld3: (TS22, RNA in situ) PMID:14681479
- Plekhb1: (TS28, RNA in situ) PMID:16602821; (TS23, RNA in situ) PMID:16602821
- Plk3: (TS28, RNA in situ) PMID:16602821
- Plk4: (TS28, RT-PCR)
- Plod1: (TS22, RNA in situ) PMID:14681479
- Plp1 (proteolipid protein (myelin) 1): (TS22, RNA in situ) PMID:14681479; (TS28, immunohistochemistry) PMID:12966208
- Plp2: (TS23, RNA in situ) PMID:16602821; (TS28, RNA in situ) PMID:16602821
- Plpp1: (TS22, RNA in situ) PMID:14681479
- Plpp3: (TS22, RNA in situ) PMID:14681479
- Plppr4: (TS28, RT-PCR) PMID:19302145; (TS22, RT-PCR) PMID:19302145; 3 more
- Plppr5 (phospholipid phosphatase related 5): (TS27, western) PMID:35496908; (TS28, western) PMID:35496908; 1 more
- Pls3: (TS23, RNA in situ) PMID:21862448
- Plxna1 (plexin A1): (TS28, RNA in situ) PMID:16602821; (TS24, RNA in situ) PMID:11241833; 2 more
- Plxna3: (TS28, RNA in situ) PMID:16602821; (TS23, RNA in situ) PMID:16602821; 1 more
- Plxnb1: (TS22, RNA in situ) PMID:14681479
- Plxnb2: (TS22, RNA in situ) PMID:14681479
- Plxnc1: (TS22, RNA in situ) PMID:14681479; (TS22, RNA in situ) PMID:17953485; 2 more
- Pmel: (TS22, RNA in situ) PMID:14681479
- Pml: (TS28, RT-PCR)
- Pmm1: (TS22, RNA in situ) PMID:14681479
- Pnck: (TS28, RNA in situ) PMID:17056143; (TS22, RNA in situ) PMID:14681479; 1 more
- Pnkd: (TS28, RNA in situ) PMID:16602821; (TS23, RNA in situ) PMID:16602821
- Pno1 (partner of NOB1 homolog): (TS27, RNA in situ) PMID:16033648
- Pnoc: (TS28, RT-PCR); (TS28, RNA in situ) PMID:16602821
- Pnp: (TS22, RNA in situ) PMID:14681479
- Pnpla6: (TS28, RNA in situ) PMID:10640712
- Pnpo: (TS22, RNA in situ) PMID:14681479
- Pnpt1: (TS27, RNA in situ) PMID:16033648
- Podxl (podocalyxin-like): (TS22, RNA in situ) PMID:14681479
- Pofut2: (TS22, RNA in situ) PMID:14681479
- Pofut3 (protein O-fucosyltransferase 3): (TS28, RNA in situ) PMID:16602821; (TS23, RNA in situ) PMID:16602821
- Pola2: (TS22, RNA in situ) PMID:14681479
- Pold1: (TS22, RNA in situ) PMID:14681479
- Pold3: (TS22, RNA in situ) PMID:14681479; (TS28, RNA in situ) PMID:16602821; 1 more
- Pole3: (TS27, RNA in situ) PMID:15618518; (TS22, RNA in situ) PMID:14681479
- Pole4: (TS22, RNA in situ) PMID:14681479
- Polr1b: (TS27, RNA in situ) PMID:16033648
- Polr1d: (TS22, RNA in situ) PMID:14681479
- Polr1e: (TS22, RNA in situ) PMID:14681479
- Polr2b: (TS22, RNA in situ) PMID:14681479
- Polr2d: (TS22, RNA in situ) PMID:14681479
- Polr2h: (TS22, RNA in situ) PMID:14681479
- Polr2j: (TS22, RNA in situ) PMID:14681479
- Polr2l: (TS22, RNA in situ) PMID:14681479
- Polr3h: (TS22, RNA in situ) PMID:14681479
- Polr3k: (TS22, RNA in situ) PMID:14681479
- Pomgnt1: (TS22, RNA in situ) PMID:14681479
- Pon1: (TS28, RT-PCR)
- Pon2: (TS28, RT-PCR)
- Pon3: (TS28, RT-PCR)
- Por: (TS22, RNA in situ) PMID:14681479; (TS24, RNA in situ) PMID:10633870
- Pou2af1 (POU domain, class 2, associating factor 1): (TS28, RT-PCR)
- Pou3f1: (TS22, RNA in situ) PMID:14681479
- Pou3f2: (TS27, RNA in situ) PMID:15618518
- Pou3f3: (TS22, RNA in situ) PMID:14681479; (TS22, RNA in situ) PMID:32857879; 1 more
- Pou3f4: (TS28, RNA in situ) PMID:16602821; (TS23, RNA in situ) PMID:16602821
- Pou5f1: (TS23, RNA in situ) PMID:16602821; (TS28, RNA in situ) PMID:16602821
- Pou5f2 (POU domain class 5, transcription factor 2): (TS27, RNA in situ) PMID:15618518
- Pou6f1: (TS28, RNA in situ) PMID:16602821; (TS23, RNA in situ) PMID:16602821
- Ppa1: (TS22, RNA in situ) PMID:14681479
- Ppard: (TS28, RT-PCR)
- Ppargc1a: (TS27, RNA in situ) PMID:16033648
- Ppargc1b: (TS27, RNA in situ) PMID:16033648
- Ppcdc: (TS22, RNA in situ) PMID:14681479
- Ppfia1: (TS28, western) PMID:21618221; (TS23, RNA in situ) PMID:16602821; 1 more
- Ppfia2: (TS28, western) PMID:21618221
- Ppfia3: (TS28, western) PMID:21618221
- Ppfia4: (TS23, RNA in situ) PMID:16602821; (TS28, RNA in situ) PMID:16602821; 1 more
- Ppfibp1: (TS23, RNA in situ) PMID:16602821; (TS28, RNA in situ) PMID:16602821
- Ppih: (TS28, RNA in situ) PMID:16602821
- Ppil4: (TS27, RNA in situ) PMID:16033648
- Ppm1e: (TS28, RNA in situ) PMID:16602821; (TS23, RNA in situ) PMID:16602821
- Ppm1f: (TS28, RT-PCR)
- Ppm1g: (TS28, RT-PCR)
- Ppm1n: (TS23, RNA in situ) PMID:16602821; (TS28, RNA in situ) PMID:16602821
- Ppox: (TS22, RNA in situ) PMID:14681479; (TS28, RT-PCR)
- Ppp1cc: (TS28, RNA in situ) PMID:16602821; (TS23, RNA in situ) PMID:16602821
- Ppp1r11 (protein phosphatase 1, regulatory inhibitor subunit 11): (TS23, RNA in situ) PMID:16602821; (TS28, RNA in situ) PMID:16602821
- Ppp1r16b: (TS23, RNA in situ) PMID:16602821; (TS28, RNA in situ) PMID:16602821; 1 more
- Ppp1r1b (protein phosphatase 1, regulatory inhibitor subunit 1B): (TS23, RNA in situ) PMID:16602821; (TS28, RNA in situ) PMID:16602821
- Ppp1r9b: (TS28, RNA in situ) PMID:16602821; (TS23, RNA in situ) PMID:16602821; 1 more
- Ppp2ca: (TS22, RNA in situ) PMID:14681479
- Ppp2cb: (TS28, RNA in situ) PMID:16602821; (TS23, RNA in situ) PMID:16602821
- Ppp2r1a: (TS22, RNA in situ) PMID:14681479
- Ppp2r2d: (TS23, RNA in situ) PMID:16602821; (TS28, RNA in situ) PMID:16602821
- Ppp2r5a: (TS28, RNA in situ) PMID:15095873
- Ppp2r5b: (TS28, RNA in situ) PMID:15095873
- Ppp2r5c: (TS28, RNA in situ) PMID:16602821
- Ppp2r5d: (TS28, RNA in situ) PMID:15095873
- Ppp2r5e: (TS28, RNA in situ) PMID:15095873
- Ppp4r1: (TS23, RNA in situ) PMID:16602821; (TS28, RNA in situ) PMID:16602821
- Ppp4r2: (TS28, knock-in reporter) PMID:24194600
- Ppp4r3b: (TS28, RNA in situ) PMID:16602821; (TS23, RNA in situ) PMID:16602821
- Ppp6c: (TS23, RNA in situ) PMID:16602821; (TS28, RNA in situ) PMID:16602821
- Ppp6r2: (TS28, RNA in situ) PMID:16602821; (TS23, RNA in situ) PMID:16602821
- Pprc1: (TS27, RNA in situ) PMID:16033648
- Ppt1: (TS22, RNA in situ) PMID:14681479
- Prc1: (TS22, RNA in situ) PMID:14681479
- Prdx1: (TS22, RNA in situ) PMID:14681479
- Prdx2: (TS28, RT-PCR); (TS22, RNA in situ) PMID:14681479
- Prdx3 (peroxiredoxin 3): (TS22, RNA in situ) PMID:14681479; (TS28, RT-PCR)
- Prdx6: (TS22, RNA in situ) PMID:14681479
- Prdx6b: (TS22, RNA in situ) PMID:14681479
- Preb: (TS27, RNA in situ) PMID:15618518
- Prelid1 (PRELI domain containing 1): (TS22, RNA in situ) PMID:34321999
- Prex1: (TS28, RNA in situ) PMID:15858067; (TS27, RNA in situ) PMID:15858067; 1 more
- Prickle1: (TS28, RT-PCR) PMID:17868671; (TS25, RNA in situ) PMID:16487141; 3 more
- Prickle2: (TS25, RNA in situ) PMID:16487141; (TS28, RT-PCR) PMID:17868671
- Prim1: (TS22, RNA in situ) PMID:14681479
- Prim2: (TS22, RNA in situ) PMID:14681479
- Prkaa2: (TS28, immunohistochemistry) PMID:10098881
- Prkab1: (TS28, immunohistochemistry) PMID:10098881; (TS28, knock-in reporter) PMID:24194600
- Prkaca: (TS22, RNA in situ) PMID:14681479; (TS28, RT-PCR)
- Prkacb (protein kinase, cAMP dependent, catalytic, beta): (TS22, RNA in situ) PMID:14681479; (TS28, RT-PCR)
- Prkag1: (TS28, immunohistochemistry) PMID:10098881
- Prkag2: (TS22, RNA in situ) PMID:14681479
- Prkar1a: (TS24, RNA in situ) PMID:9065479
- Prkar1b: (TS28, RNA in situ) PMID:16602821; (TS23, RNA in situ) PMID:16602821; 2 more
- Prkar2a (protein kinase, cAMP dependent regulatory, type II alpha): (TS28, RT-PCR)
- Prkar2b (protein kinase, cAMP dependent regulatory, type II beta): (TS23, RNA in situ) PMID:16602821; (TS28, RNA in situ) PMID:16602821
- Prkca: (TS22, RNA in situ) PMID:14681479; (TS28, RT-PCR)
- Prkcb: (TS23, RNA in situ) PMID:16602821; (TS28, RNA in situ) PMID:16602821
- Prkcd: (TS28, RNA in situ) PMID:16602821; (TS23, RNA in situ) PMID:16602821; 1 more
- Prkcg: (TS28, RT-PCR)
- Prkch: (TS28, RT-PCR)
- Prkcq (protein kinase C, theta): (TS22, RNA in situ) PMID:11335134; (TS28, RT-PCR)
- Prkcz: (TS22, RNA in situ) PMID:14681479; (TS28, RT-PCR); 2 more
- Prkd1: (TS28, RT-PCR); (TS26, RNA in situ) PMID:16377259
- Prkn: (TS23, RNA in situ) PMID:16602821; (TS28, RNA in situ) PMID:16602821
- Prkra: (TS27, RNA in situ) PMID:16033648
- Prkx: (TS28, RNA in situ) PMID:10729225
- Prlr (prolactin receptor): (TS28, RT-PCR)
- Prmt1: (TS27, RNA in situ) PMID:16033648
- Prmt2: (TS22, RNA in situ) PMID:14681479; (TS27, RNA in situ) PMID:16033648
- Prmt3: (TS23, RNA in situ) PMID:16602821; (TS28, RNA in situ) PMID:16602821; 1 more
- Prmt6: (TS27, RNA in situ) PMID:16033648; (TS28, western) PMID:30232013
- Prmt8: (TS27, RNA in situ) PMID:16033648
- Prnp: (TS28, RNA in situ) PMID:16602821; (TS28, RNA in situ) PMID:20394048; 1 more
- Prodh: (TS28, RT-PCR) PMID:14614146; (TS23, RNA in situ) PMID:16602821; 1 more
- Prodh2: (TS22, RNA in situ) PMID:14681479
- Prokr2: (TS22, RNA in situ) PMID:34321999
- Prom1: (TS28, knock-in reporter) PMID:19718438
- Prox1: (TS28, RNA in situ) PMID:16602821
- Prpf18: (TS27, RNA in situ) PMID:16033648
- Prpf3: (TS27, RNA in situ) PMID:16033648
- Prpf40a: (TS23, RNA in situ) PMID:16602821; (TS28, RNA in situ) PMID:16602821; 1 more
- Prpf6: (TS27, RNA in situ) PMID:16033648
- Prpf8: (TS27, RNA in situ) PMID:16033648
- Prps1: (TS28, RNA in situ) PMID:16602821; (TS23, RNA in situ) PMID:16602821
- Prps2: (TS23, RNA in situ) PMID:16602821; (TS28, RNA in situ) PMID:16602821
- Prr12 (proline rich 12): (TS23, RNA in situ) PMID:16602821; (TS28, RNA in situ) PMID:16602821
- Prrc2c (proline-rich coiled-coil 2C): (TS22, RNA in situ) PMID:34321999
- Prrt2: (TS28, western) PMID:27052163
- Prrx1: (TS22, RNA in situ) PMID:14681479
- Prrx2: (TS22, RNA in situ) PMID:14681479
- Prss12: (TS28, RT-PCR)
- Prss8: (TS28, RT-PCR) PMID:20152175
- Prune1: (TS22, RNA in situ) PMID:14681479; (TS28, RNA in situ) PMID:16602821; 1 more
- Prune2: (TS22, RNA in situ) PMID:14681479
- Psap: (TS22, RNA in situ) PMID:14681479; (TS28, RT-PCR) PMID:15469878; 1 more
- Psat1: (TS22, RNA in situ) PMID:14681479
- Psd3: (TS28, RNA in situ) PMID:16707115
- Psen1 (presenilin 1): (TS23, RNA in situ) PMID:16602821; (TS28, RT-PCR); 1 more
- Psen2: (TS28, RNA in situ) PMID:16602821
- Psma6: (TS23, RNA in situ) PMID:16602821; (TS28, RNA in situ) PMID:16602821
- Psmb1: (TS28, RNA in situ) PMID:16602821; (TS23, RNA in situ) PMID:16602821
- Psmc1: (TS28, RT-PCR)
- Psmc3: (TS22, RNA in situ) PMID:14681479
- Psmd14: (TS22, RNA in situ) PMID:34321999
- Psmf1: (TS28, knock-in reporter) PMID:24194600
- Psmg1: (TS28, RNA in situ) PMID:16602821
- Pspc1: (TS27, RNA in situ) PMID:16033648
- Psph: (TS22, RNA in situ) PMID:14681479
- Ptbp1: (TS27, RNA in situ) PMID:16033648
- Ptbp2: (TS27, RNA in situ) PMID:16033648; (TS22, RNA in situ) PMID:14681479
- Ptcd1 (pentatricopeptide repeat domain 1): (TS27, RNA in situ) PMID:16033648
- Ptcd2: (TS27, RNA in situ) PMID:16033648
- Ptch1: (TS28, RNA in situ) PMID:16602821
- Ptch2: (TS23, RNA in situ) PMID:16602821; (TS28, RNA in situ) PMID:16602821; 1 more
- Ptchd1: (TS26, RT-PCR) PMID:28416808; (TS28, RT-PCR) PMID:28416808
- Ptdss1: (TS22, RNA in situ) PMID:14681479
- Pten: (TS23, RNA in situ) PMID:16602821; (TS28, RNA in situ) PMID:16602821
- Ptf1a: (TS28, RNA in situ) PMID:16602821; (TS23, RNA in situ) PMID:16602821
- Ptgdr: (TS28, RT-PCR)
- Ptger1: (TS28, RT-PCR)
- Ptger2: (TS28, RT-PCR)
- Ptger3: (TS28, RT-PCR)
- Ptger4: (TS28, RNA in situ) PMID:16602821; (TS23, RNA in situ) PMID:16602821
- Ptk2: (TS28, RT-PCR)
- Ptma: (TS28, RNA in situ) PMID:16602821; (TS23, RNA in situ) PMID:16602821
- Ptn (pleiotrophin): (TS28, RT-PCR); (TS23, RNA in situ) PMID:16602821; 1 more
- Ptpn11 (protein tyrosine phosphatase, non-receptor type 11): (TS28, RT-PCR)
- Ptpn18: (TS28, RT-PCR)
- Ptpn5: (TS28, RNA in situ) PMID:16602821
- Ptprd: (TS22, RNA in situ) PMID:14681479; (TS22, RNA in situ) PMID:9784606; 1 more
- Ptprg (protein tyrosine phosphatase receptor type G): (TS23, RNA in situ) PMID:16602821; (TS28, RNA in situ) PMID:16602821
- Ptprk: (TS23, RNA in situ) PMID:16602821; (TS28, RNA in situ) PMID:16602821
- Ptprm: (TS22, RNA in situ) PMID:14681479; (TS26, RNA in situ) PMID:9510027; 1 more
- Ptpro: (TS22, RNA in situ) PMID:32857879; (TS28, RT-PCR)
- Ptprs (protein tyrosine phosphatase receptor type S): (TS23, RNA in situ) PMID:16602821; (TS28, RNA in situ) PMID:16602821
- Ptprt: (TS22, RNA in situ) PMID:14681479; (TS22, RNA in situ) PMID:17953485
- Ptpru: (TS22, RNA in situ) PMID:14681479
- Ptprz1: (TS24, RNA in situ) PMID:32857879; (TS28, RNA in situ) PMID:16602821; 2 more
- Pts: (TS28, RNA in situ) PMID:16602821; (TS22, RNA in situ) PMID:14681479; 1 more
- Pttg1: (TS28, RNA in situ) PMID:16602821; (TS23, RNA in situ) PMID:16602821
- Pum1: (TS27, RNA in situ) PMID:16033648
- Pura: (TS28, immunohistochemistry) PMID:18413649
- Pvalb: (TS28, RNA in situ) PMID:16602821; (TS23, RNA in situ) PMID:16602821; 1 more
- Pygb: (TS28, RNA in situ) PMID:16602821; (TS23, RNA in situ) PMID:16602821; 1 more
- Pyroxd1: (TS28, RNA in situ) PMID:16602821; (TS23, RNA in situ) PMID:16602821
- Qars1: (TS22, RNA in situ) PMID:14681479
- Qdpr: (TS22, RNA in situ) PMID:14681479
- Qki: (TS27, RNA in situ) PMID:16033648
- Qpct: (TS23, RNA in situ) PMID:26447138
- Qtrt1: (TS22, RNA in situ) PMID:14681479
- Rab18: (TS23, RNA in situ) PMID:16602821; (TS28, RNA in situ) PMID:16602821
- Rab23: (TS28, RNA in situ) PMID:16602821; (TS23, RNA in situ) PMID:16602821
- Rab5b: (TS23, RNA in situ) PMID:16602821; (TS28, RNA in situ) PMID:16602821
- Rac1: (TS28, RNA in situ) PMID:16602821; (TS23, RNA in situ) PMID:16602821
- Rac3: (TS22, RNA in situ) PMID:34321999
- Rack1: (TS28, immunohistochemistry) PMID:16414032
- Rad21: (TS28, RT-PCR); (TS22, RNA in situ) PMID:14681479
- Rad54b: (TS22, RNA in situ) PMID:14681479
- Rai1: (TS28, RNA in situ) PMID:16602821
- Ralgapb: (TS23, RNA in situ) PMID:16602821; (TS28, RNA in situ) PMID:16602821
- Raly: (TS27, RNA in situ) PMID:16033648
- Ranbp1: (TS28, RT-PCR) PMID:14614146; (TS28, immunohistochemistry) PMID:14614146
- Ranbp3: (TS27, RNA in situ) PMID:16033648
- Rap1gap2: (TS28, western) PMID:22732430
- Rapgef5: (TS24, RNA in situ) PMID:31163262
- Rapsn: (TS23, RNA in situ) PMID:16602821; (TS28, RNA in situ) PMID:16602821
- Rara (retinoic acid receptor, alpha): (TS27, RNA in situ) PMID:15618518; (TS28, RT-PCR)
- Rarg: (TS28, RT-PCR)
- Rars1: (TS22, RNA in situ) PMID:14681479
- Rasgrf1: (TS28, RNA in situ) PMID:16602821; (TS22, RNA in situ) PMID:17953485; 2 more
- Rasgrp1 (RAS guanyl releasing protein 1): (TS22, RNA in situ) PMID:34321999
- Rbck1: (TS23, RNA in situ) PMID:16602821; (TS28, RNA in situ) PMID:16602821
- Rbfox1: (TS27, RNA in situ) PMID:16033648; (TS28, RT-PCR) PMID:32431595
- Rbfox3: (TS28, western) PMID:21518694; (TS27, RNA in situ) PMID:16033648; 7 more
- Rbm10: (TS27, RNA in situ) PMID:16033648
- Rbm11: (TS27, RNA in situ) PMID:16033648
- Rbm12: (TS27, RNA in situ) PMID:16033648
- Rbm12b1: (TS27, RNA in situ) PMID:16033648
- Rbm14: (TS27, RNA in situ) PMID:16033648
- Rbm15: (TS27, RNA in situ) PMID:16033648
- Rbm15b: (TS27, RNA in situ) PMID:16033648
- Rbm18 (RNA binding motif protein 18): (TS27, RNA in situ) PMID:16033648
- Rbm19: (TS27, RNA in situ) PMID:16033648
- Rbm22: (TS27, RNA in situ) PMID:16033648
- Rbm25: (TS27, RNA in situ) PMID:16033648
- Rbm26: (TS27, RNA in situ) PMID:16033648
- Rbm28: (TS27, RNA in situ) PMID:16033648
- Rbm3: (TS27, RNA in situ) PMID:16033648
- Rbm39: (TS28, RNA in situ) PMID:16602821; (TS27, RNA in situ) PMID:16033648; 1 more
- Rbm4 (RNA binding motif protein 4): (TS22, RNA in situ) PMID:14681479; (TS27, RNA in situ) PMID:16033648
- Rbm41: (TS27, RNA in situ) PMID:16033648
- Rbm45: (TS27, RNA in situ) PMID:16033648
- Rbm5: (TS27, RNA in situ) PMID:16033648
- Rbm6: (TS27, RNA in situ) PMID:16033648
- Rbm8a: (TS27, RNA in situ) PMID:16033648
- Rbms1: (TS28, RNA in situ) PMID:16602821; (TS27, RNA in situ) PMID:16033648
- Rbms2: (TS27, RNA in situ) PMID:16033648
- Rbmx: (TS27, RNA in situ) PMID:16033648
- Rbmxl1 (RNA binding motif protein, X-linked like-1): (TS27, RNA in situ) PMID:16033648
- Rbmxl2: (TS27, RNA in situ) PMID:16033648
- Rbmy: (TS27, RNA in situ) PMID:16033648
- Rbp1: (TS28, RNA in situ) PMID:16602821
- Rbpms (RNA binding protein gene with multiple splicing): (TS27, RNA in situ) PMID:16033648
- Rcan1 (regulator of calcineurin 1): (TS22, RNA in situ) PMID:14681479
- Rcan2: (TS28, RNA in situ) PMID:16602821; (TS23, RNA in situ) PMID:16602821
